Abnormal serum estradiol
Homo sapiens, Human Phenotype Ontology gene annotations

A deviation from normal concentrations of estradiol in the circulation.

Identifier: HP:0025133
Parent terms: is a Abnormal circulating estrogen level
Child terms with annotated genes: Decreased serum estradiol (59); Increased serum estradiol (10)

Genes in whose patients this phenotype was looked for and not seen (1):
- ATG4D (autophagy related 4D cysteine peptidase): spermatogenic failure 101 (OMIM:621269, 0/4)

Further genes annotated to more specific terms (68):
AKT1, AR, BAP1, BMP15, BNC1, CDKN2A, CTDP1, CTNNB1, CYB5A, CYP17A1, CYP19A1, DCAF17, DHH, DHX37, ESR1, ESR2, FEZF1, FIGLA, FOXL2, FSHB, FSHR, GATA4, GDF9, GNRH1, HROB,
KISS1, LARS2, LEP, LEPR, MAP3K1, MCM9, MGA, MRPS22, MSH4, NDNF, NF2, NR0B1, NR5A1, NUP107, PDGFB, PIK3CA, POLR3A, POLR3H, POR, PRKAR1A, PSMC3IP, SEMA3A, SMARCB1, SMARCE1, SMO,
SOHLH1, SOX9, SPIDR, SRY, STAG3, SUFU, SYCP2L, TERT, TP53, TP63, TRAF7, VAMP7, WT1, WWOX, XRCC2, ZFPM2, ZNRF3, ZSWIM7
